Organism: Homo sapiens
Source: Enrichr library CCLE Proteomics 2020
Set type: proteins with high abundance in a cell line or tissue by mass spectrometry
Resource: https://portals.broadinstitute.org/ccle

Genes (949):
AAK1, ABHD4, ABRACL, ACAP1, ACD, ACTL6A, ACTMAP, ACTR5, ACY3, ADA, ADAM19, ADGRL3, ADI1, ADK, AFMID, AGAP2, AGMO, AIF1, AIP, AKIRIN1, AKR7A2, ALPK1, AMER1, ANKRA2, ANKRD36C,
AP4S1, APBA1, APBB1IP, APIP, APOL3, APPL1, ARHGAP15, ARHGAP17, ARHGAP19, ARHGAP22, ARHGAP25, ARHGAP27, ARHGAP45, ARHGAP9, ARHGDIB, ARHGEF39, ARHGEF6, ARID1B, ARID2, ARID5B, ARL14EP, ARNT2, ARPC3, ARPP21, ARRB2,
ASB13, ASF1B, ATP8A1, ATXN7, AUTS2, BAHD1, BANK1, BARD1, BBX, BCAS4, BCAT1, BCL11A, BCL2, BCL7A, BDH1, BDP1, BICRAL, BID, BLM, BOD1L1, BORA, BRCA1, BRCA2, BRD3, BRIP1,
BSN, BTK, BUB3, C9orf40, CACNA1C, CALHM2, CAMK1D, CAMK2B, CAPRIN1, CAPZA1, CARD16, CARD9, CARHSP1, CASP1, CASP2, CASP4, CASP7, CASP8AP2, CBFB, CBX5, CCDC106, CCDC12, CCDC15, CCDC18, CCDC69,
CCDC88B, CCNA1, CCNA2, CCND3, CCNE2, CCSAP, CD19, CD22, CD248, CD37, CD53, CD72, CD74, CD79A, CD79B, CD86, CD96, CDC42, CDC45, CDCA2, CDCA4, CDCA5, CDCA7, CDK14, CDK2AP1,
CDK6, CDKN1B, CDYL2, CEBPA, CELF2, CENPC, CENPS, CENPU, CEP128, CEP135, CEP152, CEP350, CEP55, CEP57, CEP57L1, CEP63, CEP76, CEP78, CEP95, CGGBP1, CHAF1A, CHEK1, CHMP1A, CHN2, CHTF18,
CKS1B, CLEC11A, CLEC2B, CLSPN, CNBP, CNPY3, CNTRL, COL21A1, COL9A2, CORO1A, CRAMP1, CREB1, CREBBP, CRIP1, CRIPT, CRLF3, CRPPA, CRTC1, CRTC2, CRTC3, CTC1, CTCF, CTDSPL2, CTSO, CTSS,
CUEDC2, CUTC, CWF19L2, CXCR4, CXorf49, CYRIA, DAPK2, DAPL1, DAPP1, DBF4, DCAF12, DCAF12L1, DCAF15, DCAF17, DCLRE1B, DCP1B, DDA1, DDI2, DDO, DEF6, DENND11, DENND1C, DENND3, DGCR8, DGKE,
DHFR, DHFR2, DNAJC7, DNAJC8, DNAJC9, DOCK2, DOCK8, DPF2, DSCC1, DTL, DUSP19, DUT, E2F2, E2F7, E2F8, EAF2, EBF1, EBF3, EBF4, EDNRB, EEIG2, EFCAB5, EIF1, EIF1AX, EIF4EBP2,
EIPR1, ELF1, ELF2, ELF4, ELFN2, ELOVL6, EMB, ENKD1, ENTPD1, EP300, EPC1, EPHA8, ERG, ETAA1, EVI2A, EVI2B, EVL, EZH2, FADD, FAIM, FAM110A, FAM111A, FAM111B, FAM161A, FAM168A,
FAM193A, FAM204A, FAM32A, FAM53B, FBXL3, FBXO5, FCGR2A, FERMT3, FES, FGD3, FHL1, FIGN, FKBP1B, FLI1, FLT3, FOXJ2, FOXJ3, FOXO3, FPGS, FUOM, GAB1, GAB2, GABPA, GABPB2, GALK1,
GALT, GANC, GATAD2B, GATD1, GBP4, GBP5, GEMIN7, GEN1, GINS1, GINS2, GINS3, GINS4, GIT1, GIT2, GMFG, GMNN, GMPS, GNAZ, GPATCH11, GPATCH2L, GPATCH8, GPBP1L1, GPCPD1, GPS2, GPX1,
GRK2, GRK6, GRWD1, GSDMD, GTF2B, GTF3A, GUCD1, GYPC, HACD1, HCFC1, HDAC5, HELLS, HHEX, HIRIP3, HIVEP2, HLA-B, HLA-C, HLA-DRA, HLA-DRB5, HMCES, HMGB1, HMGB2, HMGB3, HNRNPK, HOMER2,
HROB, HTR2B, HTRA3, HVCN1, HYLS1, ICAM2, ICAM3, ID3, IFITM2, IGHM, IK, IKZF2, IL16, IL1RN, IL36G, IMPDH1, IMPDH2, INCENP, ING3, ING4, ING5, INO80C, INSR, IPMK, IRAG2,
IRAK2, IRAK3, IRF1, IRF2, IRF2BP2, IRF7, IRF8, ISG20, IST1, ITGA4, ITGAL, ITGB3BP, ITGB7, JMJD1C, KANSL2, KAT8, KCNB1, KCNQ5, KCP, KDM3B, KDM8, KHDRBS2, KIAA0040, KIAA0586, KIAA1143,
KIF11, KIF15, KIF20B, KIF21B, KISS1, KLF13, KLHL14, KLHL25, KLHL27, KLHL8, KNL1, KPTN, LAIR1, LAMP5, LAPTM5, LAT2, LCK, LEF1, LENG1, LGALS9, LGALS9C, LIG1, LIMD1, LIN37, LIN52,
LIN54, LIN9, LMO4, LPIN1, LRCH3, LRCH4, LRRC17, LRRC58, LRRFIP2, LSP1, LXN, MACIR, MAD2L1, MAFG, MAML1, MAP3K1, MAP7D3, MAST3, MAT2B, MAX, MAZ, MBD2, MBNL1, MBTD1, MCM4,
MCM9, MCMBP, MCPH1, MDC1, MDM4, MDP1, MEAF6, MED1, MED15, MED19, MED22, MED29, MED6, MED8, MEF2A, MEF2C, MEF2D, MEMO1, MEX3B, MICAL1, MID1IP1, MIS18BP1, MND1, MNS1, MPPED2,
MRFAP1, MSANTD4, MSL2, MSTN, MTA2, MTAP, MTF1, MUM1, MYB, MYBL2, MYBPH, MYC, MYO1F, MZB1, N4BP2, NAF1, NAGS, NARS2, NCAPD2, NCAPG, NCAPH, NCF1B, NCF4, NCKAP1L, NDE1,
NEK9, NELFA, NELFE, NELL2, NET1, NFATC2IP, NFATC3, NFKB1, NFKBIA, NFYB, NIN, NINL, NKX2-2, NLRP1, NOAZFP, NOG, NRF1, NRGN, NSD1, NSD2, NSMCE2, NSMCE3, NSMF, NSUN6, NUDT10,
NUDT11, NUDT18, NUSAP1, OCA2, ODC1, ODF2, OFD1, OGFRL1, OSTF1, PABIR1, PABPC1, PABPC1L, PAK1, PAK3, PALB2, PAN2, PAN3, PAOX, PARVG, PAX1, PAX2, PAX5, PAX6, PBRM1, PBX3,
PCBP4, PCLAF, PCNA, PDCD7, PDGFRA, PDGFRB, PDLIM1, PDS5B, PELI2, PER1, PER3, PGM2, PHACTR2, PHF10, PHLPP1, PHOSPHO1, PIK3AP1, PIK3CD, PIK3R1, PIN4, PITPNC1, PITX3, PLA2G6, PLCL1, PLCL2,
PLEK, PLEKHO1, PLPPR3, PLXNC1, PM20D2, PMF1, PMS1, POC1B, POLA2, POLE3, POLE4, POLK, POLR2C, POLR2J, POT1, POU2AF1, POU3F1, PPM1D, PPP1R18, PPP1R21, PPP2CA, PPP2R1B, PPP2R5C, PRAG1, PRDM1,
PREX1, PRICKLE2, PRKCE, PRKX, PRMT2IP, PROM1, PROSER3, PRPF18, PRRC2C, PRSS12, PSD4, PSIP1, PSMB10, PSMB8, PSMB9, PSMC3IP, PSME1, PSME3IP1, PTEN, PTK2B, PTPN6, PTTG1, PUM2, PXK, PYCARD,
PYGO2, R3HDM1, RAB33A, RABEP2, RABGEF1, RAD51, RAD51AP1, RAD51B, RAD51D, RADX, RAP1GAP2, RASAL3, RASSF2, RAVER1, RB1, RBBP4, RBBP7, RBBP8, RBM11, RBM23, RBM27, RBM3, RBM4B, RBM5, RBM6,
RBMX, RBPJ, RCSD1, RFC1, RFC3, RFC4, RFTN1, RFWD3, RFX5, RGL1, RGPD2, RGS12, RHOA, RHOH, RHOJ, RHPN1, RIC1, RILPL2, RINL, RIPOR2, RMI2, RNASEH2B, RNF111, RNF138, RNF168,
RNF169, RNF20, RNF220, RNF40, RPA1, RPA3, RPGRIP1L, RPIA, RSRC1, RTF2, RUNX1, RUNX2, RYBP, SAMHD1, SAMTOR, SAP30, SASH3, SASS6, SATB1, SAXO6, SCAF11, SCN3A, SCNM1, SCNN1B, SDE2,
SELENOH, SEMA4A, SEPSECS, SERF1A, SERF2, SETD7, SGO1, SGSM1, SH2D3C, SHF, SHFL, SHOC2, SIK3, SIPA1, SIRT7, SIT1, SIVA1, SLBP, SLC2A5, SLC43A3, SLX4IP, SMAD1, SMAP1, SMARCA2, SMARCC1,
SMARCD2, SMARCE1, SMC1B, SMC2, SMC4, SMYD1, SNUPN, SNW1, SNX10, SNX30, SOX17, SOX8, SP1, SP100, SP2, SP3, SPAST, SPATA33, SPI1, SPIN1, SPIN2B, SPINDOC, SPRTN, SRR, SRSF10,
SRSF2, SRSF6, SRSF7, SSBP3, STARD4, STEEP1, STIL, STK10, STK17B, STK39, STON1, STYX, SULT1E1, SUMO3, SURF2, SUZ12, SVBP, SWI5, SYF2, SYNCRIP, SYNGAP1, SYTL3, TACC3, TAF15, TAF4B,
TAF7, TATDN2, TBC1D1, TBC1D10B, TBC1D14, TBC1D5, TBC1D8, TBL1XR1, TBXAS1, TCEANC2, TCERG1, TCF3, TCF7, TCF7L2, TCHP, TCL1A, TDP1, TEC, TEDC1, TEDC2, TESMIN, TFAM, TFAP4, TFDP1, TFEB,
TGIF2, THAP1, THAP11, THOC3, THTPA, THUMPD2, TIFA, TIMELESS, TIPIN, TMA16, TMA7, TMEM119, TMEM176B, TNFAIP8, TNFRSF13C, TNRC6B, TOP2B, TOPBP1, TP53, TRAPPC2L, TRIM46, TRIM6-TRIM34, TRIM62, TRIM72, TRIM8,
TRMO, TRPT1, TSEN54, TSPOAP1, TSTD1, TTC39C, TTC9C, TTF2, TUBD1, TXLNG, UBA7, UBALD2, UBAP1, UBAP2, UBASH3B, UBE2A, UBE2B, UBE2C, UBE2D4, UBE2T, UBE2W, UBL5, UBR7, UGT3A2, UHRF1,
UNC45B, UNK, UPF2, USF1, USP13, USP16, USP22, USP37, USP43, VAMP5, VAT1L, VEZF1, VHL, VPREB1, VPS9D1, WAC, WAPL, WAS, WASF3, WASH6P, WDFY4, WDR1, WDR74, WDR77, WDTC1,
WIZ, WNT10A, WT1, XAF1, XRCC3, YY1, ZAP70, ZBED3, ZBED4, ZBED5, ZBTB1, ZBTB12, ZBTB24, ZC3H11A, ZC3H12D, ZC3H15, ZC3H8, ZC3HAV1L, ZC4H2, ZCCHC2, ZCCHC7, ZFAND2B, ZFAND5, ZFP1, ZFP90,
ZGRF1, ZHX2, ZKSCAN3, ZKSCAN4, ZKSCAN5, ZKSCAN8, ZMAT2, ZMIZ1, ZNF100, ZNF121, ZNF142, ZNF143, ZNF16, ZNF174, ZNF184, ZNF195, ZNF207, ZNF213, ZNF239, ZNF250, ZNF260, ZNF268, ZNF275, ZNF276, ZNF296,
ZNF302, ZNF319, ZNF33A, ZNF346, ZNF394, ZNF395, ZNF414, ZNF418, ZNF423, ZNF430, ZNF436, ZNF48, ZNF480, ZNF525, ZNF526, ZNF568, ZNF574, ZNF580, ZNF587B, ZNF593, ZNF600, ZNF609, ZNF627, ZNF644, ZNF646,
ZNF654, ZNF669, ZNF670, ZNF691, ZNF70, ZNF709, ZNF710, ZNF74, ZNF746, ZNF747, ZNF76, ZNF761, ZNF771, ZNF8, ZNF813, ZNF830, ZNF84, ZNF92, ZNHIT1, ZRANB3, ZSCAN12, ZSCAN20, ZWINT, ZXDC

Gene list: SEM HAEMATOPOIETIC AND LYMPHOID TISSUE TenPx25
